Rad6-Rad18 complex
Gallus gallus, Gene Ontology annotations

A ubiquitin ligase complex found to be involved in post-replicative bypass of UV-damaged DNA and UV mutagenesis. In S. cerevisiae, the complex contains the ubiquitin conjugating enzyme Rad6 and Rad18, a protein containing a RING finger motif and a nucleotide binding motif. The yeast Rad6-Rad18 heterodimer has ubiquitin conjugating activity, binds single-stranded DNA, and possesses single-stranded DNA-dependent ATPase activity.

Identifier: GO:0097505
Parent terms: is a ubiquitin ligase complex
Aspect: cellular component
Evidence codes: IBA biological aspect of ancestor

Genes annotated directly (1):
- RAD18 (RAD18, E3 ubiquitin protein ligase): part of, IBA
